# PMC8858629-CTM2-12-e702-s007.xlsx-CSPC UP-Table S6 Genes Differentially Expressed Of Chondral Lineage In Male Vs Femal NCs

Organism: Homo sapiens
Source: Enrichr library Rummagene signatures
Set type: gene sets mined from supplementary tables of open-access papers
Resource: https://rummagene.com/

Labelled up (38):
SIK1, MMP3, KLF9, PER1, ITGA5, RBM39, AKR1C1, PNRC1, ZFAND5, BCAS2, MT1X, RPS26, HBP1, PTP4A1, ELL2, TOB1, AKR1C3, RPS26P11, UBC, PDK4, IRAK3, MT2A, ARID5B, AKR1C2, CHMP1B,
AKR1C4, DDX3Y, USP10, PTX3, CEBPD, HIF1A, CREBRF, RPS4X, CEBPB, KLF4, SLC19A2, NR4A2, IFRD1

Study: PMC8858629
